# anterior oblique muscle

Organism: Caenorhabditis elegans
Source: WormBase anatomy annotations

specialized muscle in the male.

Genes expressed here (18):
- acr-16 (Acetylcholine receptor subunit alpha-type acr-16): WBPaper00038246
- cysl-1 (Cysteine synthase 1): WBPaper00040881
- egl-5 (Homeobox protein egl-5): WBPaper00003426
- etr-1 (RRM domain-containing protein): WBPaper00003747
- gsa-1 (Guanine nucleotide-binding protein G(s) subunit alpha): WBPaper00002864
- lev-11 (Levamisole resistant protein 11;Tropomyosin;Tropomyosin isoforms a/b/d/f;Tropomyosin isoforms c/e): WBPaper00002237
- mab-23 (DM domain-containing protein mab-23): uncertain, WBPaper00005463
- myo-3 (Myosin-3): uncertain, WBPaper00001014
- plx-1 (Sema domain-containing protein): WBPaper00013415
- rig-6 (Contactin rig-6): WBPaper00041705
- smp-1 (Sema domain-containing protein;Semaphorin-1A): WBPaper00005258
- tni-3 (Troponin I 3): WBPaper00006358
- unc-103 (Cyclic nucleotide-binding domain-containing protein;Potassium voltage-gated channel unc-103): uncertain, WBPaper00027020
- unc-15 (Paramyosin): uncertain, WBPaper00001014
- unc-38 (Acetylcholine receptor subunit alpha-type unc-38): uncertain, WBPaper00029114
- unc-45 (UNC-45/Cro1/She4 central domain-containing protein): WBPaper00003891
- unc-68 (Ryanodine receptor): uncertain, WBPaper00005595
- unc-7 (Innexin;Innexin unc-7): WBPaper00047129

Identifier: WBbt:0005822
Parent terms: is a oblique male muscle
